induction of programmed cell death (GO:0012502)
Homo sapiens, miEAA, GO Annotations indirect mature

microRNAs (8):
hsa-miR-129-5p hsa-miR-3127-5p hsa-miR-335-5p hsa-miR-3918 hsa-miR-4446-3p hsa-miR-4656 hsa-miR-4680-3p hsa-miR-6885-3p
